# basement membrane organization

Organism: Homo sapiens
Source: miEAA, miRPathDB GO Biological process mature

microRNAs (5):
- hsa-miR-125a-5p
- hsa-miR-29a-3p
- hsa-miR-29b-3p
- hsa-miR-29c-3p
- hsa-miR-4693-5p
